Organism: Caenorhabditis elegans
Source: Alliance of Genome Resources disease annotations
Evidence codes: IEA electronic annotation; IMP mutant phenotype

Associated genes (2):
- rib-2 (Exostosin-like-3 homolog): implicated, IMP (tm710) PMID:17237233
- rib-1 (Exostosin-1 homolog): implicated, IMP (tm516) PMID:17237233 | implicated via orthology, IEA based on EXT1 (Hsa), Ext1 (Mmu)

Further genes annotated to more specific terms (2):
pdfr-1 ptp-2

Disease: hereditary multiple exostoses
An exostosis that has material basis in a mutation on the genes EXT1, EXT2 and EXT3 which results in multiple bony spurs throughout a child's growth.
Identifier: DOID:206
Synonyms: Bessel-Hagen disease; diaphyseal aclasis; Familial Exostoses; Familial Exostosis; Hereditary Deforming Chondrodysplasia; Hereditary Deforming Chondrodysplasias
Parent terms: is a autosomal dominant disease; is a exostosis; is a Osteochondromatosis; is a Hereditary Neoplastic Syndromes
Child terms with annotated genes: chondrodysplasia Blomstrand type (1); metachondromatosis (1)
